microRNA set: CCDC149
Species: Homo sapiens
Database: miEAA, miRTarBase mature

microRNAs (41):
hsa-miR-1233-5p, hsa-miR-1237-3p, hsa-miR-1248, hsa-miR-26a-1-3p, hsa-miR-26a-2-3p, hsa-miR-299-3p, hsa-miR-3133, hsa-miR-323b-5p, hsa-miR-3938, hsa-miR-3941, hsa-miR-410-5p, hsa-miR-4491, hsa-miR-4635, hsa-miR-4643, hsa-miR-4648, hsa-miR-4654, hsa-miR-4657, hsa-miR-466, hsa-miR-4672, hsa-miR-4727-5p, hsa-miR-4747-5p, hsa-miR-4766-5p, hsa-miR-4769-5p, hsa-miR-4789-3p, hsa-miR-4796-5p,
hsa-miR-488-3p, hsa-miR-494-3p, hsa-miR-494-5p, hsa-miR-5001-3p, hsa-miR-510-3p, hsa-miR-5196-5p, hsa-miR-548b-3p, hsa-miR-5681a, hsa-miR-600, hsa-miR-651-3p, hsa-miR-6730-5p, hsa-miR-6731-3p, hsa-miR-6738-3p, hsa-miR-6778-5p, hsa-miR-6868-3p, hsa-miR-8485
